Organism: Mus musculus
Source: miEAA, miRTarBase mature

microRNAs (2):
- mmu-miR-1964-5p
- mmu-miR-544-5p

microRNA set: Nphs2
